# vitamin D response element binding

Organism: Xenopus tropicalis
Source: Gene Ontology annotations
Aspect: molecular function
Evidence codes: IBA biological aspect of ancestor

Binding to a vitamin D response element (VDRE), a short sequence with dyad symmetry found in the promoters of some of the cellular immediate-early genes, regulated by serum.

Genes annotated directly (1):
- vdr (vitamin D receptor): contributes to, IBA

Identifier: GO:0070644
Synonyms: VDRE binding
Parent terms: is a RNA polymerase II cis-regulatory region sequence-specific DNA binding
